Echovirus E13 VP1
Homo sapiens, Enrichr library Virus-Host PPI P-HIPSTer 2020

Set type: human proteins that interact, or are predicted to interact, with a virus or viral protein
Resource: http://phipster.org/

Genes (50):
VCAM1, CFHR3, LILRB2, BRCA1, SUMO2, CFHR2, VARS1, EP300, YWHAE, CSNK2A2, CSNK2A1, CSMD1, STAT3, CFHR4, CD46, TP53, SFN, LILRB1, ATM, CFHR5, SELP, YWHAH, UBC, BAG3, CD55,
CFHR1, NPM1, CD8A, GABBR1, CFH, SVEP1, ARHGEF4, SRPK2, ICAM1, FBLN7, STAT1, YWHAZ, CSMD2, DIAPH1, ELAVL1, YWHAQ, FN1, NOTCH1, YWHAB, SRC, PFAS, GRB2, C4BPB, YWHAG, EZR
